protein localization to non-motile cilium
Canis lupus familiaris, Gene Ontology annotations

A process in which a protein is transported to, or maintained in, a location within a non-motile cilium.

Identifier: GO:0097499
Parent terms: is a protein localization to cilium
Child terms with annotated genes: receptor localization to non-motile cilium (2); protein localization to photoreceptor outer segment (3); protein localization to photoreceptor connecting cilium (1)
Aspect: biological process
Evidence codes: IEA electronic annotation; ISS sequence or structural similarity

Genes annotated directly (1):
- RPGR (retinitis pigmentosa GTPase regulator): involved in, ISS

Genes annotated directly: involved in, IEA (5):
- ARRB2 (arrestin beta 2)
- GPR45 (G protein-coupled receptor 45)
- WDR19 (WD repeat domain 19)
- WDR35 (WD repeat domain 35)
- IFT140 (intraflagellar transport 140)

Further genes annotated to more specific terms (5):
- ARL13B (ADP ribosylation factor like GTPase 13B)
- BBIP1 (BBSome interacting protein 1)
- PCARE (photoreceptor cilium actin regulator)
- SPATA7 (spermatogenesis associated 7)
- ZDHHC3 (zinc finger DHHC-type palmitoyltransferase 3)
